# negative regulation of protein localization to ciliary membrane (GO:1903568)

Organism: Homo sapiens
Source: miEAA, GO Annotations indirect mature

microRNAs (6):
- hsa-miR-1-3p
- hsa-miR-3065-5p
- hsa-miR-335-5p
- hsa-miR-3529-3p
- hsa-miR-3662
- hsa-miR-6715a-3p
